GO term: regulation of autophagosome assembly
Species: Gallus gallus
Database: Gene Ontology annotations
Description: Any process that modulates the frequency, rate or extent of autophagosome assembly.
Identifier: GO:2000785
Synonyms: regulation of autophagic vacuole assembly; regulation of autophagosome biosynthesis; regulation of autophagosome formation
Parent terms: is a regulation of vacuole organization; is a regulation of organelle assembly
Regulates: regulates autophagosome assembly
Child terms with annotated genes: negative regulation of autophagosome assembly (7); positive regulation of autophagosome assembly (11)
Aspect: biological process
Evidence codes: IBA biological aspect of ancestor; IEA electronic annotation

Genes annotated directly (1):
- TBC1D14 (TBC1 domain family member 14): involved in, IBA; IEA

Genes annotated directly: involved in, IEA (4):
- C9orf72 (C9orf72-SMCR8 complex subunit homolog)
- IFT20 (intraflagellar transport 20)
- MTOR (mechanistic target of rapamycin)
- PIKFYVE (phosphoinositide kinase, FYVE-type zinc finger containing)

Further genes annotated to more specific terms (18):
ATM, ELAPOR1, FEZ1, FEZ2, LRRK2, LRSAM1, PINK1, PIP4K2A, PIP4K2C, RAB3GAP2, SCFD1, SEC22B, SMCR8, SNX18, SNX4, SNX7, TRIM32, USP33
